Organism: Homo sapiens
Source: Gene Ontology annotations
Aspect: biological process
Evidence codes: IBA biological aspect of ancestor; IDA direct assay; IEA electronic annotation; IGI genetic interaction; IMP mutant phenotype

Genes annotated directly (4):
- SLC1A4 (solute carrier family 1 member 4): involved in, IMP (occurs in plasma membrane) PMID:26041762
- SLC38A4 (solute carrier family 38 member 4): involved in, IDA PMID:11414754; IEA
- SLC3A2 (solute carrier family 3 member 2): involved in, IGI with SLC7A8 PMID:10391915; IBA
- SLC7A8 (solute carrier family 7 member 8): involved in, IGI with SLC3A2 PMID:10391915

GO term: L-alanine import across plasma membrane
The directed import of L-alanine from the extracellular region across the plasma membrane and into the cytosol.
Identifier: GO:1904273
Parent terms: is a amino acid import across plasma membrane; is a L-alanine transmembrane transport
